Organism: Caenorhabditis elegans
Source: WormBase development annotations

Genes expressed at this stage: WBPaper00040986 (57):
- alr-1 (Homeobox ARX homolog alr-1)
- ama-1 (DNA-directed RNA polymerase II subunit RPB1)
- attf-4 (AT hook-containing protein attf-4)
- C25D7.10 (TPT domain-containing protein)
- C50F7.5 (Basic proline-rich protein)
- cdc-5L (Cell division cycle 5-like protein)
- ceh-16 (Homeobox protein engrailed-like ceh-16)
- ceh-21 (Homeobox protein ceh-21)
- ceh-41 (Homeobox domain-containing protein)
- ceh-43 (Homeobox domain-containing protein;Homeobox protein ceh-43)
- ceh-6 (Homeobox protein ceh-6)
- cep-1 (Transcription factor cep-1)
- cnd-1 (Neurogenic differentiation factor 1)
- dhhc-10 (Palmitoyltransferase)
- die-1 (C2H2-type domain-containing protein)
- dsl-1 (Delta-like protein dsl-1)
- egl-27 (Egg-laying defective protein 27;GATA-type domain-containing protein)
- egl-5 (Homeobox protein egl-5)
- elt-1 (GATA-type domain-containing protein;Transcription factor elt-1)
- elt-6 (Transcription factor elt-6)
- eor-1 (C2H2-type domain-containing protein;Zinc finger protein)
- F21D5.9 (C2H2-type domain-containing protein)
- fkh-4 (Forkhead box protein fkh-4)
- gadr-1 (pseudo)
- ges-1 (Gut esterase 1)
- glp-1 (glp-1/Notch intracellular domain)
- lin-26 (Transcription factor lin-26)
- lin-32 (Protein lin-32)
- lin-39 (Homeobox protein lin-39)
- lsy-27 (Zinc finger protein lsy-27)
- mab-5 (Homeobox protein mab-5)
- madf-10 (MADF domain-containing protein)
- mnm-2 (Zinc finger protein mnm-2)
- moe-3 (CCCH-type zinc finger protein moe-3)
- myrf-2 (Myelin regulatory factor homolog 2, N-terminal)
- nfyb-1 (Nuclear transcription factor Y subunit nfyb-1)
- nhr-171 (Nuclear receptor domain-containing protein)
- nhr-23 (Nuclear hormone receptor family member nhr-23)
- nhr-25 (Nuclear hormone receptor family member nhr-25)
- nhr-49 (NR LBD domain-containing protein;Nuclear hormone receptor family member nhr-49)
- nhr-68 (NR LBD domain-containing protein;Nuclear hormone receptor family member nhr-68)
- nhr-69 (Nuclear hormone receptor family member nhr-69)
- pal-1 (Homeobox protein pal-1)
- pgp-3 (Multidrug resistance protein pgp-3)
- pha-4 (Defective pharyngeal development protein 4)
- R144.3 (C2H2-type domain-containing protein)
- rad-54.L2 (Helicase ARIP4;Helicase ATP-binding domain-containing protein)
- rbm-26 (C3H1-type domain-containing protein;RRM domain-containing protein)
- saeg-2 (Suppressor of activated egl-4 protein 2)
- sdz-28 (BTB domain-containing protein)
- sup-37 (C2H2-type domain-containing protein)
- swsn-7 (ARID domain-containing protein;SWI/SNF chromatin remodeling complex subunit swsn-7)
- tbx-8 (T-box transcription factor tbx-8)
- tps-2 (Alpha,alpha-trehalose-phosphate synthase;Trehalose-6-phosphate phosphatase C-terminal domain-containing protein)
- ttx-3 (LIM/homeobox protein ttx-3)
- unc-130 (Forkhead box protein unc-130)
- zip-8 (bZIP transcription factor 8)

Life stage: 343 min post first-cleavage Ce
The time period encompassing the 343rd minute post first cleavage at 20 Centigrade with respect to Sulston's lineage tree.
Identifier: WBls:0000454
Parent terms: is a occurrent; is a C. elegans life stage occurring during enclosing embryo; part of enclosing embryo Ce
